Organism: Homo sapiens
Source: Probes & Drugs

Targets (4):
- BRD3 (bromodomain containing 3): biochemical pActivity 7.82; cellular pActivity 8.18
- BRD2 (bromodomain containing 2): modulator; biochemical pActivity 7.48; cellular pActivity 8.02
- BRD4 (bromodomain containing 4): modulator; biochemical pActivity 7.8; cellular pActivity 7.68
- BRDT (bromodomain testis associated): inhibitor; drug target

Compound: BIRABRESIB
